Organism: Homo sapiens
Source: Harmonizome dataset GO Biological Process Annotations 2015
Set type: biological process

Genes (282):
TET1, MCFD2, SYVN1, B3GLCT, MVD, NPL, SLC35A1, PARP3, ST6GALNAC4, B3GALT5, UBE2J1, A4GNT, PRKCSH, EXT1, MAN1A2, SRD5A3, GALNT17, B3GNT4, B3GNT3, GCNT7, TIPARP, ALG13, MAGT1, GFPT2, GALNT14,
DPAGT1, NUS1, DPY19L1, MAN1C1, B3GNT7, DPM1, POFUT4, MUCL1, ENTPD5, ART5, TRAK1, POFUT1, UGGT1, DOLK, B4GALT7, B3GALT6, SEC13, DOLPP1, B3GALT4, CRPPA, GMPPA, MANEA, ALG5, MGAT4A, SEC24A,
ST6GALNAC5, ST6GAL2, ART4, B4GALT4, IL17A, PMM1, POMK, CMAS, LRP2, GBGT1, NEU4, B3GNT1, EDEM2, KCNE1, TMEM115, MGAT2, SIRT4, SEC23A, NEU1, ADAMTS7, DDOST, GCNT4, PARP10, ALG6, POMT2,
GNPNAT1, DPY19L2, SAR1B, UBE2G2, MGAT4B, SLC35H1, LARGE2, MUC13, THBS1, ST8SIA3, DPM2, FKTN, VCP, ST3GAL5, GALNT11, ST8SIA4, MUC2, SEC24C, SIRT1, MPI, FUT8, SIRT2, GXYLT2, CFP, CCDC126,
ST6GALNAC2, POMGNT2, EXTL1, SERP1, ST6GALNAC6, MUC1, CALR, GALNT15, POFUT2, GALNT16, PMM2, SEC24B, GALNTL5, TUSC3, POMGNT1, LARGE1, GALNT9, ALG10, NANP, POFUT3, B4GALT5, B4GALNT1, MUC16, GALNT10, GALNT7,
GMPPB, ALG1L1P, ART1, ST3GAL3, PDIA3, GCNT3, RXYLT1, ST3GAL4, B4GALT1, OSTC, DPY19L4, B4GALT3, FUT2, PARP1, POC1B-GALNT4, B3GNT2, GALNT3, ST8SIA5, B3GALT2, STT3A, PARP2, MUC4, ST6GALNAC3, ABO, FKRP,
DERL3, MGAT5B, GALNT12, DHDDS, COG2, NEU3, POGLUT1, TET3, MUC7, SEC24D, SIRT3, ST3GAL6, MAN1B1, B4GALT2, TMEM165, MGAT4C, ST8SIA6, GANAB, MUC6, GCNT2, SLC17A5, MOGS, FUT9, SEC31A, ALG9,
UAP1, B3GALT1, VEGFB, GALNT5, GXYLT1, MUC15, LMF1, B3GNT8, FUT7, SPON1, A4GALT, B3GAT2, ART3, RFT1, ADAMTSL1, DPY19L3, C1GALT1C1, ST3GAL2, FUT3, TET2, LMAN1, ARF4, GALNT2, B4GALNT2, ALG14,
SIRT5, EDEM1, GAL3ST1, ALG2, COG7, EXT2, B3GNT5, MUC20, COG3, MUC5B, NANS, UGGT2, DAD1, CANX, NEU2, NPC1, ADAMTSL4, OAS2, GFPT1, ST6GALNAC1, GALNT6, MAN1A1, RPN1, SIRT6, B3GAT3,
TNKS, GLB1, B3GNT9, MAN2A2, POMT1, FUT6, ALG12, B3GNT6, PREB, ST6GAL1, EOGT, ALG3, PARP16, GNE, TNKS2, MLEC, ST8SIA1, DPM3, TRAK2, MGAT1, EDEM3, PSEN1, RPN2, GALNT8, B3GALNT1,
ALG10B, B4GALT6, MUC21, NAGPA, C1GALT1, B3GALNT2, GALNT1, MUC17, STT3B, SDF2, FUT4, ADAMTS13, ALG1, OGT, GALNTL6, FUT1, ST8SIA2, GALNT18, MGAT5, ST3GAL1, ALG8, ALG11, PARP4, B3GAT1, GCNT1,
ADAMTS5, CTSA, PGM3, FUT5, GALNT13, MGAT3, MAN2A1

Gene list: protein glycosylation
A protein modification process that results in the addition of a carbohydrate or carbohydrate derivative unit to a protein amino acid, e.g. the addition of glycan chains to proteins. (Gene Ontology, GO_0006486)
Link: http://amigo.geneontology.org/amigo/term/GO:0006486
